CENPV (Homo sapiens): relations recorded in curated interaction databases

CENPV interacts with ADARB1 (BioGRID) [PMID 33961781]; ADARB2 (HPRD) [PMID 17000644]; ALDH18A1 (HPRD) [PMID 17000644]; ANLN (BioGRID) [PMID 31586073]; ARID5B (HPRD) [PMID 17000644]; ATXN1 (IntAct) [PMID 32814053]; ATXN10 (IntAct) [PMID 32814053]; AUH (BioGRID) [PMID 32877691]; BAG6 (IntAct) [PMID 32814053]; BCKDK (HPRD) [PMID 17000644]; BIRC3 (BioGRID) [PMID 30948266]; BMI1 (BioGRID) [PMID 26468281]; C1QBP (BioGRID) [PMID 32877691]; CBX1 (IntAct/BioGRID) [PMID 26496610]; CCT8L2 (BioGRID) [PMID 33961781]; CDKL2 (IntAct/BioGRID) [PMID 32707033]; CHCHD1 (BioGRID) [PMID 32877691]; CHCHD10 (BioGRID) [PMID 33961781]; CHD2 (HPRD) [PMID 17000644]; CHD3 (BioGRID) [PMID 28977666]; CHD4 (BioGRID) [PMID 28977666]; CHMP4B (BioGRID) [PMID 31586073]; CHMP4C (BioGRID) [PMID 31586073]; CIT (BioGRID) [PMID 31586073]; CLEC4D (BioGRID) [PMID 34709727].
CENPV interacts with COX15 (IntAct/BioGRID) [PMID 29128334]; CYLD (BioGRID) [PMID 31260673]; DCPS (BioGRID) [PMID 29478914]; DDRGK1 (BioGRID) [PMID 32807901]; DDX21 (BioGRID) [PMID 33961781]; DMWD (IntAct) [PMID 32814053]; DNAJB6 (BioGRID) [PMID 33957083]; DNAJC9 (BioGRID) [PMID 33957083]; DNALI1 (IntAct) [PMID 32814053]; DOT1L (BioGRID) [PMID 35850772]; DPP4 (BioGRID) [PMID 34709727]; ECT2 (BioGRID) [PMID 31586073]; EED (BioGRID) [PMID 24457600]; ELP1 (HPRD) [PMID 11714725]; ELP2 (HPRD) [PMID 11714725]; ELP4 (HPRD) [PMID 11714725]; EPHA7 (IntAct/BioGRID) [PMID 35384245]; ESR1 (BioGRID) [PMID 14966289]; EZH2 (IntAct/BioGRID) [PMID 26496610, 27634302]; FAM120C (HPRD) [PMID 17000644]; FBXW7 (BioGRID) [PMID 33658012]; FNTA (IntAct/BioGRID) [PMID 24981860]; FYN (IntAct) [PMID 19930468]; GPR75 (HPRD) [PMID 11714725]; GRSF1 (BioGRID) [PMID 32877691].
CENPV interacts with GSK3B (IntAct/BioGRID) [PMID 32707033]; H2AC4 (BioGRID) [PMID 27248496]; H2AC8 (BioGRID) [PMID 27248496]; H2BC10 (IntAct/BioGRID) [PMID 25281560, 34079125]; H2BC3 (BioGRID) [PMID 27248496]; H2BC4 (IntAct/BioGRID) [PMID 25281560, 34079125]; H2BC6 (IntAct/BioGRID) [PMID 25281560, 34079125]; H2BC7 (IntAct/BioGRID) [PMID 25281560, 34079125]; H2BC8 (IntAct/BioGRID) [PMID 25281560, 34079125]; H3-3A (BioGRID) [PMID 36089195]; H3-3B (BioGRID) [PMID 36089195]; H3C1 (BioGRID) [PMID 36089195]; H3C10 (BioGRID) [PMID 36089195]; H3C11 (BioGRID) [PMID 36089195]; H3C12 (BioGRID) [PMID 36089195]; H3C13 (HPRD) [PMID 11714725]; H3C14 (HPRD) [PMID 11714725]; H3C15 (HPRD) [PMID 11714725]; H3C2 (BioGRID) [PMID 36089195]; H3C3 (BioGRID) [PMID 36089195]; H3C4 (BioGRID) [PMID 36089195]; H3C6 (BioGRID) [PMID 36089195]; H3C7 (BioGRID) [PMID 36089195]; H3C8 (BioGRID) [PMID 36089195]; H4C1 (BioGRID) [PMID 30804502].
CENPV interacts with H4C11 (BioGRID) [PMID 30804502]; H4C12 (BioGRID) [PMID 30804502]; H4C13 (BioGRID) [PMID 30804502]; H4C14 (BioGRID) [PMID 30804502]; H4C15 (BioGRID) [PMID 30804502]; H4C16 (BioGRID) [PMID 30804502]; H4C2 (BioGRID) [PMID 30804502]; H4C3 (BioGRID) [PMID 30804502]; H4C4 (BioGRID) [PMID 30804502]; H4C5 (BioGRID) [PMID 30804502]; H4C6 (BioGRID) [PMID 30804502]; H4C8 (BioGRID) [PMID 30804502]; H4C9 (BioGRID) [PMID 30804502]; HDLBP (BioGRID) [PMID 36244648]; HLA-A (IntAct) [PMID 32814053]; HNRNPCL2 (BioGRID) [PMID 33961781]; HNRNPU (IntAct/BioGRID) [PMID 26496610]; HTRA2 (IntAct) [PMID 32814053]; HTT (IntAct) [PMID 32814053]; IFI16 (IntAct/BioGRID) [PMID 25665578, 25693804]; ILF2 (IntAct/BioGRID) [PMID 26186194, 28514442]; ILF3 (BioGRID) [PMID 33961781]; INO80B (HPRD) [PMID 17000644]; JPH3 (IntAct) [PMID 32814053]; KAT5 (IntAct) [PMID 32814053].
CENPV interacts with KIF14 (BioGRID) [PMID 31586073]; KIF23 (BioGRID) [PMID 31586073]; KLF11 (IntAct) [PMID 32814053]; LARP7 (BioGRID) [PMID 26725010]; LENEP (BioGRID) [PMID 33961781]; LGALS13 (IntAct/BioGRID) [PMID 28514442, 33961781]; LIN28A (IntAct) [PMID 34816099]; LMO3 (IntAct) [PMID 32814053]; LMTK3 (IntAct/BioGRID) [PMID 35384245]; LSAMP (IntAct) [PMID 32814053]; LYN (IntAct/BioGRID) [PMID 19930468]; MAGEB10 (IntAct/BioGRID) [PMID 28514442]; MAPK14 (HPRD) [PMID 11714725]; MAPT (BioGRID) [PMID 36634849]; MECP2 (IntAct/BioGRID) [PMID 28514442, 33961781]; MEN1 (BioGRID) [PMID 35850772]; MNDA (IntAct/BioGRID) [PMID 25665578]; MRPL11 (BioGRID) [PMID 32877691]; MRPL58 (BioGRID) [PMID 32877691]; MTRF1 (BioGRID) [PMID 32877691]; MTRF1L (BioGRID) [PMID 32877691]; MTRFR (BioGRID) [PMID 32877691]; MYC (IntAct/BioGRID) [PMID 21150319, 35013218]; MYCN (BioGRID) [PMID 35013218]; NOP2 (BioGRID) [PMID 33961781].
CENPV interacts with NOP56 (IntAct/BioGRID) [PMID 26496610]; NPM1 (BioGRID) [PMID 26186194, 33961781]; NPM3 (BioGRID) [PMID 33961781]; NR3C1 (BioGRID) [PMID 28611094, 31182584]; OGT (HPRD) [PMID 17000644]; PARP1 (BioGRID) [PMID 35013556]; PARP12 (HPRD) [PMID 17000644]; PHKG2 (IntAct/BioGRID) [PMID 26496610]; PLEKHA4 (BioGRID) [PMID 31091453]; PLEKHO1 (IntAct/BioGRID) [PMID 28514442, 33961781]; POLR2A (HPRD) [PMID 11714725]; PPIB (IntAct) [PMID 32814053]; PPP1R10 (HPRD) [PMID 17000644]; PRC1 (BioGRID) [PMID 31586073]; PRPH (IntAct) [PMID 32814053]; PYHIN1 (BioGRID) [PMID 28077445]; QKI (BioGRID) [PMID 33961781]; RAF1 (BioGRID) [PMID 36244648]; RARA (BioGRID) [PMID 26186194, 33961781]; RBAK (HPRD) [PMID 17000644]; RBM19 (BioGRID) [PMID 33961781]; RPL10 (IntAct/BioGRID) [PMID 26496610]; RPL37A (BioGRID) [PMID 33961781]; RPL4 (BioGRID) [PMID 33961781]; RPLP0 (BioGRID) [PMID 33961781].
CENPV interacts with RPS14 (IntAct/BioGRID) [PMID 28514442, 33961781]; RPUSD4 (BioGRID) [PMID 32877691]; RREB1 (HPRD) [PMID 17000644]; RRP1B (IntAct) [PMID 20926688]; RRP8 (IntAct/BioGRID) [PMID 28514442, 33961781]; RSBN1 (HPRD) [PMID 17000644]; RSL1D1 (BioGRID) [PMID 33961781]; S100A2 (BioGRID) [PMID 33961781]; SETDB1 (IntAct) [PMID 32814053]; SLFN11 (BioGRID) [PMID 33536335]; SMAD2 (BioGRID) [PMID 15761153]; SMURF1 (BioGRID) [PMID 15761153]; SNCA (IntAct/BioGRID) [PMID 32814053, 36634849]; SNX27 (BioGRID) [PMID 34315543]; SOD1 (IntAct/BioGRID) [PMID 28514442, 33961781]; SORT1 (IntAct/BioGRID) [PMID 26496610]; SPRED1 (IntAct) [PMID 32814053]; SPTBN1 (HPRD) [PMID 17000644]; SRC (IntAct) [PMID 19930468]; SRPK2 (IntAct/BioGRID) [PMID 32707033]; SSBP1 (BioGRID) [PMID 32877691]; STK3 (IntAct/BioGRID) [PMID 24981860]; SUMO1 (IntAct/HPRD) [PMID 17000644]; SYNCRIP (IntAct/BioGRID) [PMID 26496610]; TBC1D32 (BioGRID) [PMID 32060556].
CENPV interacts with TLR6 (HPRD) [PMID 17000644]; TNFRSF1B (BioGRID) [PMID 33961781]; TOP3B (BioGRID) [PMID 35748872]; TRIM67 (BioGRID) [PMID 36215168]; TUBA1B (BioGRID) [PMID 31260673]; TUBG1 (BioGRID) [PMID 31260673]; WDR33 (HPRD) [PMID 17000644]; WDR48 (IntAct/BioGRID) [PMID 24981860]; WDR5 (BioGRID) [PMID 33022573]; YWHAG (IntAct) [PMID 32814053]; ZC3H10 (BioGRID) [PMID 33961781]; ZMYND11 (HPRD) [PMID 17000644]; ZNF174 (HPRD) [PMID 17000644]; ZNF317 (HPRD) [PMID 17000644]; ZNF467 (BioGRID) [PMID 33961781]; ZNF592 (HPRD) [PMID 17000644]; ZNF687 (HPRD) [PMID 17000644]; ZNF768 (HPRD) [PMID 17000644]; ZRANB1 (BioGRID) [PMID 35944360]; ZSCAN12 (HPRD) [PMID 17000644].